Organism: Homo sapiens
Source: Enrichr library Rummagene signatures
Set type: gene sets mined from supplementary tables of open-access papers
Resource: https://rummagene.com/

Labelled up (132):
- AKR1B10 (aldo-keto reductase family 1 member B10)
- AKR1B15 (aldo-keto reductase family 1 member B15)
- ANO8 (anoctamin 8)
- ARAP1 (ArfGAP with RhoGAP domain, ankyrin repeat and PH domain 1)
- ARHGDIA (Rho GDP dissociation inhibitor alpha)
- ASGR1 (asialoglycoprotein receptor 1)
- ATAD3A (ATPase family AAA domain containing 3A)
- ATAD3B (ATPase family AAA domain containing 3B)
- ATAD3C (ATPase family AAA domain containing 3C)
- ATG2A (autophagy related 2A)
- ATP5F1D (ATP synthase F1 subunit delta)
- ATP5MC2 (ATP synthase membrane subunit c locus 2)
- ATXN2L (ataxin 2 like)
- BRD4 (bromodomain containing 4)
- CAMSAP3 (calmodulin regulated spectrin associated protein family member 3)
- CCDC57 (coiled-coil domain containing 57)
- CCDC9 (coiled-coil domain containing 9)
- CDK18 (cyclin dependent kinase 18)
- CEBPB (CCAAT enhancer binding protein beta)
- CHCHD10 (coiled-coil-helix-coiled-coil-helix domain containing 10)
- CHERP (calcium homeostasis endoplasmic reticulum protein)
- CIART (circadian associated repressor of transcription)
- CKB (creatine kinase B)
- CLASRP (CLK4 associating serine/arginine rich protein)
- CLDN15 (claudin 15)
- CNN2 (calponin 2)
- COL1A1 (collagen type I alpha 1 chain)
- COL5A1 (collagen type V alpha 1 chain)
- COL6A1 (collagen type VI alpha 1 chain)
- CSAD (cysteine sulfinic acid decarboxylase)
- CTBP1 (C-terminal binding protein 1)
- DDRGK1 (DDRGK domain containing 1)
- DDX39B (DExD-box helicase 39B)
- DLGAP4 (DLG associated protein 4)
- DNAJB2 (DnaJ heat shock protein family (Hsp40) member B2)
- DPP9 (dipeptidyl peptidase 9)
- EPN1 (epsin 1)
- ESPN (espin)
- FAAP100 (FA core complex associated protein 100)
- FKBP8 (FKBP prolyl isomerase 8)
- FN3K (fructosamine 3 kinase)
- FOXP4 (forkhead box P4)
- GDI1 (GDP dissociation inhibitor 1)
- GET4 (guided entry of tail-anchored proteins factor 4)
- GORAB (golgin, RAB6 interacting)
- GPC3 (glypican 3)
- GSTP1 (glutathione S-transferase pi 1)
- HCFC1R1 (host cell factor C1 regulator 1)
- HDAC10 (histone deacetylase 10)
- HECTD4 (HECT domain E3 ubiquitin protein ligase 4)
- HSPB1 (heat shock protein family B (small) member 1)
- HSPB6 (heat shock protein family B (small) member 6)
- HTATSF1 (HIV-1 Tat specific factor 1)
- IGFBP4 (insulin like growth factor binding protein 4)
- IGSF8 (immunoglobulin superfamily member 8)
- IMPA1 (inositol monophosphatase 1)
- INF2 (inverted formin 2)
- INTS1 (integrator complex subunit 1)
- ISOC2 (isochorismatase domain containing 2)
- JUND (JunD proto-oncogene, AP-1 transcription factor subunit)
- KMT2B (lysine methyltransferase 2B)
- LDLR (low density lipoprotein receptor)
- LRP5 (LDL receptor related protein 5)
- LTBP3 (latent transforming growth factor beta binding protein 3)
- MAP1LC3A (microtubule associated protein 1 light chain 3 alpha)
- MARK2 (microtubule affinity regulating kinase 2)
- MBOAT7 (membrane bound acylglycerophosphatidylinositol O-acyltransferase MBOAT7)
- MEGF8 (multiple EGF like domains 8)
- MLXIPL (MLX interacting protein like)
- MRPS2 (mitochondrial ribosomal protein S2)
- MTSS2 (MTSS I-BAR domain containing 2)
- MYO15B (myosin XVB)
- NCOR2 (nuclear receptor corepressor 2)
- NECTIN2 (nectin cell adhesion molecule 2)
- NELFA (negative elongation factor complex member A)
- NFIC (nuclear factor I C)
- NHERF2 (NHERF family PDZ scaffold protein 2)
- NPW (neuropeptide W)
- OAF (out at first homolog)
- PDXK (pyridoxal kinase)
- PER1 (period circadian regulator 1)
- PI4KB (phosphatidylinositol 4-kinase beta)
- PIEZO1 (piezo type mechanosensitive ion channel component 1 (Er blood group))
- PLIN4 (perilipin 4)
- PLXNB1 (plexin B1)
- PNPLA2 (patatin like domain 2, triacylglycerol lipase)
- PPP1R11 (protein phosphatase 1 regulatory inhibitor subunit 11)
- PRDX5 (peroxiredoxin 5)
- PTMS (parathymosin)
- RAB11B (RAB11B, member RAS oncogene family)
- RANBP10 (RAN binding protein 10)
- REEP6 (receptor accessory protein 6)
- RFC2 (replication factor C subunit 2)
- RGS14 (regulator of G protein signaling 14)
- RNF123 (ring finger protein 123)
- RPLP2 (ribosomal protein lateral stalk subunit P2)
- RRAS (RAS related)
- SCAF1 (SR-related CTD associated factor 1)
- SCAMP4 (secretory carrier membrane protein 4)
- SCAP (SREBF chaperone)
- SCRIB (scribble planar cell polarity protein)
- SDF4 (stromal cell derived factor 4)
- SF3A2 (splicing factor 3a subunit 2)
- SH3GLB2 (SH3 domain containing GRB2 like, endophilin B2)
- SIGIRR (single Ig and TIR domain containing)
- SIN3B (SIN3 transcription regulator family member B)
- SLC12A7 (solute carrier family 12 member 7)
- SLC17A9 (solute carrier family 17 member 9)
- SLC25A39 (solute carrier family 25 member 39)
- SLC67A1 (solute carrier family 67 member 1)
- SNRNP70 (small nuclear ribonucleoprotein U1 subunit 70)
- SPON2 (spondin 2)
- SREBF1 (sterol regulatory element binding transcription factor 1)
- SSBP3 (single stranded DNA binding protein 3)
- STARD10 (StAR related lipid transfer domain containing 10)
- SYMPK (symplekin scaffold protein)
- TBC1D9B (TBC1 domain family member 9B)
- TELO2 (telomere maintenance 2)
- TMEM219 (transmembrane protein 219)
- TMEM259 (transmembrane protein 259)
- TMPRSS6 (transmembrane serine protease 6)
- TNPO2 (transportin 2)
- TP53I13 (tumor protein p53 inducible protein 13)
- TSC2 (TSC complex subunit 2)
- TSPAN4 (tetraspanin 4)
- UBXN6 (UBX domain protein 6)
- URM1 (ubiquitin related modifier 1)
- VWA1 (von Willebrand factor A domain containing 1)
- WBP2 (WW domain binding protein 2)
- ZC3H3 (zinc finger CCCH-type containing 3)
- ZFP36 (ZFP36 zinc finger CCCH-type)
- ZYX (zyxin)

Gene set: PMC6592166-thnov09p4141s4.xlsx-LC505 Up 130 sigGenes log2TE-geneSymbol
Study: PMC6592166
